GO term: negative regulation of mitochondrial fusion
Species: Rattus norvegicus
Database: Gene Ontology annotations
Description: Any process that decreases the frequency, rate or extent of merging of two or more mitochondria within a cell to form a single compartment.
Identifier: GO:0010637
Parent terms: is a regulation of mitochondrial fusion; is a negative regulation of organelle organization; is a negative regulation of developmental process
Regulates: negatively regulates mitochondrial fusion
Aspect: biological process
Evidence codes: IBA biological aspect of ancestor; IEA electronic annotation; IMP mutant phenotype; ISO sequence orthology; ISS sequence or structural similarity

Genes annotated directly (7):
- Adck1 (aarF domain containing kinase 1): involved in, ISO
- Dnm1l (dynamin 1-like): involved in, IMP PMID:23792689
- Huwe1 (HECT, UBA and WWE domain containing E3 ubiquitin protein ligase 1): involved in, ISO
- Mtfp1 (mitochondrial fission process 1): involved in, ISO
- Oma1 (OMA1 zinc metallopeptidase): involved in, ISS; IEA; ISO
- Prkn (parkin RBR E3 ubiquitin protein ligase): involved in, ISS
- Vat1 (vesicle amine transport 1): involved in, IBA; IEA; ISO

Genes annotated directly: involved in, IEA; ISO (4):
- Mul1 (mitochondrial E3 ubiquitin protein ligase 1)
- Bnip3 (BCL2 interacting protein 3)
- Tfrc (transferrin receptor)
- Miso1 (mitochondrial inner membrane subdomain organizer 1)
